Organism: Homo sapiens
Source: Rat Genome Database disease ontology annotations
Evidence codes: IAGP association of genotype and phenotype

Genes annotated directly (1):
- BBS2 (Bardet-Biedl syndrome 2): IAGP from OMIM; IAGP from ClinVar PMID:11285252; IAGP from ClinVar PMID:11567139; 3 more

Disease: retinitis pigmentosa 74
A retinitis pigmentosa that has material basis in mutation in the BBS2 gene on chromosome 16q13.
Identifier: DOID:0110401
Synonyms: RP74
Parent terms: is a autosomal recessive disease; is a retinitis pigmentosa
